Organism: Homo sapiens
Source: TargetScanHuman 8.0
Method: default predictions from seed matches in 3' UTRs; a lower score predicts stronger repression

Cumulative weighted context++ score -0.4 or lower (60):
- ARID2 (AT-rich interaction domain 2)
- ARPP21 (cAMP regulated phosphoprotein 21)
- ATP5MC2 (ATP synthase membrane subunit c locus 2)
- BET1 (Bet1 golgi vesicular membrane trafficking protein)
- BEX3 (brain expressed X-linked 3)
- C19orf73 (chromosome 19 open reading frame 73)
- CAV2 (caveolin 2)
- CCNG2 (cyclin G2)
- COX7C (cytochrome c oxidase subunit 7C)
- DNAJC2 (DnaJ heat shock protein family (Hsp40) member C2)
- EIF4G2 (eukaryotic translation initiation factor 4 gamma 2)
- FST (follistatin)
- GABRA1 (gamma-aminobutyric acid type A receptor subunit alpha1)
- GPR183 (G protein-coupled receptor 183)
- H2AZ2 (H2A.Z variant histone 2)
- HAT1 (histone acetyltransferase 1)
- IGIP (IgA inducing protein)
- IMPA1 (inositol monophosphatase 1)
- LCOR (ligand dependent nuclear receptor corepressor)
- MAP3K8 (mitogen-activated protein kinase kinase kinase 8)
- MAPK6 (mitogen-activated protein kinase 6)
- MEF2A (myocyte enhancer factor 2A)
- MEIS2 (Meis homeobox 2)
- MMGT1 (membrane magnesium transporter 1)
- MSX1 (msh homeobox 1)
- MYBL1 (MYB proto-oncogene like 1)
- MYEF2 (myelin expression factor 2)
- NFE2L2 (NFE2 like bZIP transcription factor 2)
- NT5DC1 (5'-nucleotidase domain containing 1)
- NUP62CL (nucleoporin 62 C-terminal like)
- NYAP2 (neuronal tyrosine-phosphorylated phosphoinositide-3-kinase adaptor 2)
- PAFAH1B1 (platelet activating factor acetylhydrolase 1b regulatory subunit 1)
- PANK1 (pantothenate kinase 1)
- PCDH18 (protocadherin 18)
- PFDN6 (prefoldin subunit 6)
- PLA2G4A (phospholipase A2 group IVA)
- PLAT (plasminogen activator, tissue type)
- PNRC1 (proline rich nuclear receptor coactivator 1)
- PTHLH (parathyroid hormone like hormone)
- RARB (retinoic acid receptor beta)
- RGS17 (regulator of G protein signaling 17)
- RIN2 (Ras and Rab interactor 2)
- SELENOT (selenoprotein T)
- SINHCAF (SIN3-HDAC complex associated factor)
- SLITRK2 (SLIT and NTRK like family member 2)
- SYNCRIP (synaptotagmin binding cytoplasmic RNA interacting protein)
- TBX1 (T-box transcription factor 1)
- TCFL5 (transcription factor like 5)
- TEK (TEK receptor tyrosine kinase)
- TENM3 (teneurin transmembrane protein 3)
- THAP1 (THAP domain containing 1)
- TIGAR (TP53 induced glycolysis regulatory phosphatase)
- TMEM165 (transmembrane protein 165)
- TNFSF11 (TNF superfamily member 11)
- TPD52 (tumor protein D52)
- UBE2D1 (ubiquitin conjugating enzyme E2 D1)
- UBE2G1 (ubiquitin conjugating enzyme E2 G1)
- UBE2V1 (ubiquitin conjugating enzyme E2 V1)
- UCK2 (uridine-cytidine kinase 2)
- VKORC1L1 (vitamin K epoxide reductase complex subunit 1L1)

Score from -0.4 to -0.2 (248):
ABCA1 AC068987.1 ACBD3 ACBD5 AHDC1 AKIRIN1 AL162407.1 ALCAM ALDH1A3 ALS2 ANGPTL3 ANKRD50 ANO1 APP APPBP2 ARHGAP18 ARL4C ATP1B1 ATXN1 AXIN2 BACH2 BAZ2B BBC3 BCL2L2-PABPN1 BCLAF3
BHLHE41 BICRA BICRAL BMAL2 BRPF1 BRPF3 C19orf81 C8orf44-SGK3 CACNA2D1 CACNB2 CALB1 CAMKK2 CAMSAP2 CAPZA1 CASK CBLL1 CBX4 CCDC144A CCDC186 CCDC85A CCNE2 CCNT2 CDH11 CDK8 CDV3
CELF2 CEP55 CFL2 CHTOP CNN3 COL11A1 CREBZF CXXC4 CYP24A1 CYP27C1 CYTH3 DAZAP2 DCTN2 DENND2B DIPK2A DOK4 DTNA E2F8 EBF1 ELL2 ERO1A ETS1 FAM193B FAM222B FAT4
FBN2 FBXL3 FBXO32 FBXW11 FGD6 FGF16 FGF7 FKBP7 FMR1 FOSB FUBP3 GATA3 GBE1 GCLC GDF10 GLCCI1 GRM5 GSPT1 GSPT2 HIPK3 HMGCR HMGN2 HMGN3 HNRNPF HOXA10
HOXA7 HSF2 HSPE1-MOB4 HYCC2 IDH2 ITSN2 JAK2 KCNJ6 KCNMB2 KHDRBS3 KIF14 KIF3A KLF9 KMT2E KPNA1 KPNA2 LBR LHX1 LHX2 LIMCH1 LSM14A LUZP6 LYSMD3 MAML3 MAP7D1
MARCHF3 MARCKS MBNL1 MBNL2 MED14 MEGF9 MEIS1 MFSD6 MITF MOB4 MRPS14 MRTFB MSI1 MTPN MYCN MYO1E NACC2 NCKAP1 NDFIP1 NETO2 NLK NLN NOL4 NPTX1 NR2F2
NUDCD1 PABPC1L2B PAK5 PBX3 PCSK5 PDE7B PEDS1 PEDS1-UBE2V1 PGGT1B PGRMC2 PIM1 PIP4P2 PKIA PMAIP1 PMM2 PPP1CC PPP2R2D PPTC7 PRICKLE1 PRKAA1 PRRX1 PTEN PTP4A1 PURA QKI
QSER1 RAB11FIP1 RAB2A RASEF RCN2 REV1 RGL1 RGMA RHPN2 RNF111 RNF125 ROCK1 SAMD12 SEPHS1 SGK3 SIN3A SLC12A2 SLC35A3 SLC45A3 SMAD1 SMARCA5 SMPD3 SNAP91 SOCS5 SORCS3
SOX1 SPOPL SREK1 SRSF10 SS18 ST18 ST6GALNAC3 STAC STIL STRN STRN3 SUCLA2 TBC1D19 TENT4B TFAP4 TFRC TGIF1 TMEM163 TNC TNPO1 TOX TRIB1 TRIM44 TSPAN12 TTN
UBE2D2 UBE2D3 UBR3 USP42 USP54 USP6 VPS4B YWHAG ZBED4 ZBTB18 ZBTB21 ZBTB38 ZC2HC1A ZC3H12A ZC3H12C ZFAND4 ZFP36L2 ZFX ZNF207 ZNF24 ZNF367 ZNF574 ZNF800

Score weaker than -0.2, or not scored (737):
ABHD17B, ABHD17C, ABI2, ACSL4, ACVR2B, ADAMTS15, ADAMTS17, ADAMTS3, ADAMTS5, ADAMTSL3, ADCYAP1, ADGRL2, ADRB1, AEBP2, AFAP1, AFDN, AFF4, AGFG1, AGO3, AGPAT3, AGRN, AHCY, AJAP1, AMMECR1, ANK2,
ANK3, ANKRD11, ANKRD12, ANKRD17, ANKRD28, ANKRD52, ANKS1A, ANTXR2, APC, APLP2, ARAP2, ARFGEF1, ARHGAP26, ARHGEF3, ARID1A, ARID4B, ARID5B, ARRDC3, ASAP1, ASH1L, ATAD2B, ATF7IP, ATG4D, ATP1B2, ATP2B1,
ATP2B2, ATP2C1, ATP8A1, ATRX, ATXN1L, BBX, BCL11B, BCL2L11, BCL6, BCL9, BCL9L, BEAN1, BEGAIN, BEND3, BICC1, BICD2, BLOC1S5, BMPR1A, BMPR1B, BNC2, BRCC3, BRSK2, BRWD3, BTAF1, BTBD3,
BZW1, C2CD2, C5orf24, C6orf62, CADM1, CAMK2D, CAND1, CAPN7, CASTOR2, CAV3, CBFA2T2, CCDC88A, CCNK, CDC42EP3, CDC73, CDH2, CDH20, CDH5, CDH8, CDK19, CDR2, CDS2, CDYL, CEBPA, CEP135,
CEP170, CEP43, CGGBP1, CHIC2, CHN2, CILK1, CITED2, CLMP, CNOT1, CNTN3, COL5A2, COL8A1, COPS2, CPEB1, CPEB2, CPEB3, CPNE2, CREB1, CREBRF, CRISPLD1, CRK, CRTC1, CSNK1A1, CSRNP2, CTBP2,
CTDSPL2, CUL3, CUL4B, CUL5, CXXC5, DACT3, DAZ1, DAZ2, DAZ3, DAZ4, DAZL, DCAF7, DCBLD2, DCLRE1C, DDHD1, DENND5B, DGCR2, DIP2B, DIP2C, DLC1, DLG5, DLGAP3, DMD, DNAAF9, DNAJC6,
DNMT3A, DOCK3, DOK6, DPP10, DPP8, DPYSL5, DR1, DRP2, DST, DSTYK, DUSP1, DVL1, DYRK1A, DYRK2, E2F3, EBF2, ECE1, EDA, EDAR, EFCAB14, EFNA5, EFNB2, EGFR, EIF5, ELAVL2,
ELF5, ELFN2, ELN, ELOC, ELP4, EMP1, EMP2, EMSY, ENAH, EPB41, EPHA5, EPHA7, EPN2, EPS8, ERBB4, ERN1, ESCO1, ESRRG, ETV1, EZH2, FAM168A, FAM199X, FAM222A, FAM76B, FAT3,
FAXC, FBN1, FBXW7, FIGN, FILIP1L, FLI1, FLRT2, FLRT3, FMN2, FN1, FNDC3A, FOS, FOXF1, FOXG1, FOXN4, FOXO1, FOXP1, FRS2, FRYL, FZD4, GAB1, GABBR2, GABPA, GABRB2, GALNT1,
GDE1, GET4, GID4, GJA1, GK5, GLG1, GLI2, GMEB2, GMFB, GNA13, GNAI3, GNAL, GOLGA4, GOLGA7, GPM6B, GPR158, GPR174, GPR85, GPRIN3, GRAMD4, GRID2, GRIK2, GRIK3, GRSF1, GSK3B,
GTF2A1, HAPLN1, HDAC9, HDGFL3, HEG1, HELZ, HEY2, HGF, HIPK2, HIVEP3, HLTF, HNRNPAB, HNRNPC, HNRNPU, HS3ST3B1, HTRA3, IFFO2, IGF2R, IKZF4, IMPACT, INO80D, INSYN2A, IPO7, IPO8, IRS1,
ITCH, ITGA6, ITGA8, ITGB6, ITGB8, ITPR1, ITPRIPL1, JAKMIP2, JAKMIP3, JDP2, JPH1, KAT6A, KAT6B, KAT7, KATNBL1, KATNIP, KBTBD2, KBTBD8, KCMF1, KCNA1, KCNC4, KCND3, KCNH7, KCNJ8, KCNK12,
KCNN3, KCTD10, KCTD12, KDM3A, KDM3B, KDM6A, KDM6B, KDM7A, KHDRBS2, KIAA0232, KIAA1217, KIAA1549L, KIF2A, KIN, KIT, KITLG, KLF12, KLF3, KLF6, KLF8, KLHL23, KPNA3, KPNA6, KRT222, KSR1,
LANCL3, LARP4B, LDLRAD4, LGR4, LIFR, LMO3, LMTK2, LNPEP, LONRF3, LRATD1, LRRC1, LRRN1, LRRTM2, LSAMP, LSM14B, LZIC, MAFK, MAGI2, MAGI3, MAP1B, MAP3K2, MAP3K4, MAP3K9, MAPK1, MARCHF7,
MARK1, MATN2, MBNL3, MBTD1, MBTPS2, MCF2L, MDM4, MED12L, MED13, MEF2D, MET, MGAT4A, MGRN1, MIER3, MIGA1, MINAR1, MLEC, MMP15, MON2, MORC3, MORN4, MRGBP, MSI2, MTCL1, MTMR12,
MTMR2, MTSS2, MTX3, MUC19, MYB, MYH10, MYT1, NAA30, NACC1, NANOS1, NAV3, NCOA2, NCOA7, NCS1, NDRG4, NEDD4, NEK7, NET1, NEURL1B, NEUROD1, NFIA, NFIB, NHLRC2, NID2, NKRF,
NOCT, NOG, NOL7, NOVA1, NPNT, NR1D2, NR3C1, NR5A2, NR6A1, NRK, NSD1, NSD3, NUDT11, NUFIP2, OGFRL1, ONECUT2, OSBPL1A, OTUD3, OTUD4, OTUD7A, PABPN1, PAG1, PALM2AKAP2, PANK3, PAPOLG,
PAPPA, PAPPA2, PAX3, PAX5, PAX8, PBRM1, PCDH10, PCDH7, PDCD4, PDCL, PDE3B, PDE4A, PDE4D, PDE7A, PDS5B, PEX7, PHACTR2, PHF20L1, PHF3, PHF6, PHLDA1, PHTF2, PIEZO1, PIK3C2A, PIK3CB,
PIP5K1C, PJA2, PKNOX1, PLAG1, PLD5, PLEKHG1, PLEKHG3, PLPPR5, PLXNC1, PODXL, POU2F1, POU3F1, PPARGC1B, PPFIA1, PPFIA4, PPP1R16B, PPP2R2A, PPP2R5E, PPP3R1, PPP4R1, PPP4R1L, PRDM16, PRKCE, PRKD3, PROX1,
PRR11, PRRC2C, PSD2, PSKH1, PTBP3, PTCH1, PTGFRN, PTGS2, PTPN4, PTPN5, PTPN9, PTPRJ, PUM1, PUM2, PURB, PYGO1, RAB18, RAB1A, RAB30, RAB39B, RAB4A, RAB5A, RAD54L2, RALBP1, RALGPS1,
RALGPS2, RANBP9, RAP1A, RAP1B, RAP2B, RAP2C, RAPGEF2, RASA1, RASD2, RASGRF1, RBM12, RBM15B, RBM24, RBM25, RC3H1, REV3L, RFX3, RGMB, RGS16, RNF139, RNF38, RNF44, RNPC3, ROBO2, ROCK2,
RORA, RORB, RPA1, RPGRIP1L, RPP40, RRAGD, RREB1, RSPO2, RUNX1, RXRB, SALL1, SAP30L, SASH1, SCAMP1, SCN1A, SCN2A, SCN8A, SEC24A, SEL1L, SEMA6A, SEMA6D, SENP7, SESN3, SESTD1, SETD3,
SETD5, SFRP1, SGMS2, SH2B3, SH3GLB1, SH3PXD2A, SHANK2, SHH, SHISA6, SIK2, SIM1, SIX4, SKIL, SLC19A2, SLC1A1, SLC20A2, SLC23A2, SLC25A21, SLC30A7, SLC4A10, SLC4A4, SLC6A17, SLC7A11, SLC8A1, SLITRK4,
SMAD5, SMARCA4, SNN, SNTB2, SOAT1, SOBP, SOCS2, SOCS6, SOCS7, SON, SOS1, SOX11, SOX6, SP4, SPATA2, SPIRE1, SPRED1, SPRY3, SRC, SRGAP1, SSX2IP, STAG1, STAM, STARD8, STAT6,
STAU1, STC1, STMN1, STOX2, STX7, SULT4A1, SUMO3, SV2C, SWAP70, SYAP1, SYNGAP1, SYNRG, SYT11, SYT14, TAB2, TAL1, TANC1, TANC2, TAOK1, TBC1D12, TBC1D14, TBL1XR1, TBX18, TCF21, TCF4,
TDG, TECTA, TENM1, TENT5A, TES, TET2, TET3, TGFA, TGFBR2, TGIF2, THBS1, THOC2, TIMM8A, TJP1, TM9SF3, TMBIM6, TMCC1, TMED5, TMEM161B, TMEM65, TMF1, TMTC3, TNIK, TNKS2, TNRC18,
TNRC6A, TNRC6B, TNS3, TOGARAM1, TOP1, TOP2A, TP53INP1, TP53INP2, TRDMT1, TRIM24, TRIM71, TRIO, TSC22D2, TSHZ2, TSHZ3, TSPAN3, TSPAN5, TSPAN6, TTC33, TULP4, UBE2A, UBE2F, UBN2, UBR1, UGGT1,
UHMK1, UNC80, USP31, USP32, USP38, USP46, USP47, USP6NL, USP9X, VANGL1, VCAN, VEZT, VLDLR, VPS35, VWC2L, WASHC4, WDFY2, WDFY3, WEE1, WNK3, WTAP, XKR6, XYLT1, YLPM1, YTHDF3,
ZBTB20, ZBTB34, ZBTB37, ZBTB5, ZBTB7A, ZBTB7C, ZC3H11A, ZC3H6, ZCCHC14, ZCCHC2, ZDHHC17, ZDHHC21, ZEB1, ZEB2, ZFAND3, ZFHX3, ZFHX4, ZMYM2, ZNF148, ZNF292, ZNF362, ZNF366, ZNF462, ZNF469, ZNF507,
ZNF532, ZNF618, ZNF638, ZNF654, ZNF704, ZNF746, ZNF770, ZNF777, ZNRF2, ZNRF3, ZSWIM6, ZZZ3

microRNA family: miR-144-3p (seed ACAGUAU)
Members: hsa-miR-144-3p UACAGUAUAGAUGAUGUACU
